Organism: Mus musculus (genes given as human orthologs)
Source: Harmonizome dataset MPO Gene-Phenotype Associations
Set type: phenotype
Association: gene-phenotype associations from phenotyping studies of knockout mice
Measurement: association by various assays depending on phenotype

Genes (11):
KEAP1, NEUROG3, OCLN, AGR2, KCNQ1, FOXL1, HRH2, TFF1, RUNX3, GPX7, ATP4B

Gene list: stomach mucosa hyperplasia
overdevelopment or increased size, usually due to an increase in the number of cells, of the mucous layer of the stomach wall which contains the gastric pits and glands, and consists of epithelium, lamina propria, and the muscularis mucosae (Mammalian Phenotype Ontology, MP_0010799)
Link: http://www.informatics.jax.org/searches/Phat.cgi?id=MP:0010799
